Organism: Homo sapiens
Source: ChEA3, ReMap ChIP-seq library
Content: genes near the strongest ChIP-seq peaks of the factor, merged over experiments

Putative targets (1452):
MIR6731, MIR612, TMC6, IL40, TMC8, NEAT1, MKNK2, TNFRSF13C, MIR378I, MIR4750, RNU6-638P, PHF19, MIR6881, CIRBP, PYCARD-AS1, MIR339, SOX18, AKT1S1, TCEA2, PNKP, TBC1D17, CIRBP-AS1, FUS, SYNGR2, PTPRCAP,
RPS6KB2-AS1, PYCARD, MIR4513, SHISA8, ARID3A, RUNX3, MALAT1, RPS6KB2, ZNF581, CCDC106, IZUMO4, CORO1B, ZNF580, ATF5, RNU7-1, CYP2W1, MOB3A, C12orf57, IL4I1, NUP62, CSK, PTPN6, MIDN, PER1, GPR15,
FAM174C, TLCD1, KISS1R, MIR155, MIR4647, VAMP2, PPP1CA, MIR4751, NEK8, ORAI2, SLC35B2, SLC15A4, TRAF4, MICOS13, MIR6883, HSD11B1L, CABP4, C20orf204, RN7SL288P, GPR152, MYO1G, HSP90AB1, ARHGDIA, BTBD2, SNORD4B,
P4HB, R3HDM4, SNORD42A, FIBP, CCDC85B, REC8, COX19, IRF9, SNORA9, SNORD4A, CD27-AS1, TAPBPL, ZNF784, MIR4491, JSRP1, CARNS1, OAZ1, RNA5SP383, MIR6787, CD74, SNHG15, CENPM, RHOH, MIR4462, HNRNPL,
ACTB, FSCN2, CTSW, CD27, SNORD118, ACTG1, PTOV1-AS2, RPL36, SNORD42B, PRR7, MRPL4, KMT2B, RNU2-60P, PRR7-AS1, IRF4, EFEMP2, SEMA7A, U2AF2, ATN1, TMEM107, ATP5F1D, TRIM28, PCBP1-AS1, MIR6807, RN7SL525P,
RPL23A, LAPTM5, TNFRSF13B, RAB8A, CLDND1, MIR5188, NFKBIE, UBC, MIR5684, DDX39A, FOSL1, PLEKHG2, SLAMF1, POLR2E, SNORD88C, TMEM134, SNORD88A, CHMP2A, CYBC1, MIR3142, SNORD88B, CD79A, C19orf48P, ZBTB45, CHI3L2,
CARHSP1, RAB34, MIR6774, MIR5196, PSME2, PEAK3, RPLP2, PIDD1, MIR6728, TRAF1, MIR4736, MIR4749, ADGRE5, SLC16A3, SNORA52, DENND2D, JUNB, RNF31, MIR155HG, MIR6797, MIR4530, GPX4, MIR200CHG, TK1, AFMID,
MIR4745, PRMT1, MIR3142HG, ANAPC11, NEK6, HIC1, SORL1, MIR200C, PCBP1, PNPLA2, ICAM1, MIR5088, ARHGEF1, ALYREF, TNFSF9, TMEM277P, BICRAL, EXOC3, EXOC3-AS1, MIR141, RBM38, UBE2M, MZF1-AS1, ZNHIT2, HEXD-IT1,
MIR7846, TBC1D10C, TNFRSF1B, MIR7703, ZFP36, RFTN1, TBCC, MIR4321, TRIM72, UBE2S, TM7SF2, CCND2-AS1, MIR33A, CFL1, LINC01627, FSCN1, MIR142, PPAN-P2RY11, PPAN, IRF8, MIR6727, TNIP1, FPGS, MIR6813, AMH,
SNORD105, PTOV1-AS1, MIR212, PLK3, NOXO1, GFER, CBARP, EMC9, EHD1, MIR146A, SLC25A22, VASP, DEXI, CRACR2B, ANGPTL6, MIR132, BEST4, SNORD105B, PANO1, DUSP2, ACAP3, ARPC5L, RPL35, CCND2, CD83,
TRAJ11, DNMT1, S1PR2, TRAJ12, TRAJ10, MIR4505, PTBP1, P2RY11, PUSL1, MIR4638, TRIM41, CLEC16A, TRAJ9, TRAJ13, TBL3, RPS16, SH2B3, TRAJ14, SUPT4H1, PTOV1, IRF1, SUPT5H, MRPL49, IRF3, RN7SL328P,
MIR4322, TRAJ16, FAU, TRAJ7, RNU6-2, STAT1, SURF2, EDF1, TMEM259, SURF1, TRAJ17, TRAJ28, ANKRD33B-AS1, TAS1R3, TRAJ27, TRAJ31, TRAJ30, TRAJ29, TRAJ18, TRAJ19, TRAJ32, TRAJ26, INTS11, CPTP, FFAR1,
TRAJ20, BCL2L12, TRAJ25, IGFLR1, NUDT22, PIK3R6, CNN2, SNHG29, TRAJ21, TRPT1, FBXL18, SNORD36C, TRAJ24, MIR3187, TRAJ33, TRAJ22, FBXL15, TRAJ23, TRAJ6, ZBTB7A, TRAC, SNORD36A, TMEM151B, LINC01816, SNORD49B,
SNORD36B, TRAJ1, RPL13A, HSH2D, TRAJ2, TRAJ34, TRAJ5, SNORD32A, TRAJ3, SNORD33, HLA-DQA1, SNORD34, TRAJ4, MIR6782, SNORD49A, SNORD24, SNORD35A, TSPOAP1, ZNF837, ADM5, RPS5, MIR4754, TRAJ35, ASMTL-AS1, CDC42BPG,
LINC02332, IPO4, EFNA2, PSD, RNU6-927P, MIR3960, GPR183, CDK9, RPL7A, DNAJC4, MED22, NARF, PRMT2IP, SYNGR3, DYNLT4, LINC00106, RNF151, TRAJ36, BLK, SNORD65, CDKN1A, MIR3652, CEND1, PANDAR, HSP90B1,
CD151, MIR1181, LINGO3, SRGN, UBALD2, TRAJ37, CCM2, FLT3LG, ACP4, ZBTB32, RTN2, MIR6805, MUS81, ENO1-AS1, SNORA78, CSNK1D, SNORD38A, SNHG9, MIR6808, TRAJ38, ATXN7L3, SCYL1, RPS2, SRF, BTBD19,
SLC25A6, TRAJ39, TRAF2, BORCS6, SPIB, SCARNA12, VEGFB, ENO1, GADD45B, AURKAIP1, GPR55, MIR425, NDUFAF3, PSENEN, MIR191, H1-3, ZGPAT, CUL9, TRAJ40, DALRD3, ARFRP1, RPS11, SNORD46, U2AF1L4, CPT1C,
SNORD22, SNORD30, TRAJ41, MIR192, DAZAP1, TRAJ42, ZNF775, SNORD28, PPM1N, SLAMF7, TRAJ43, SNORD27, MIR3188, ECH1, ATF4, CCR7, ENO2, FKBP2, ADAP1, IFI30, SNORD26, RPL18, PYDC1, PSME1, MAMDC4,
TRAJ44, SPHK2, LMAN1L, SNORD25, SNORD55, CCDC9, RAD23A, SNORA64, SNHG1, MIR194-2, TNFRSF6B, RGS19, HLA-DQB1-AS1, H4C6, VPS9D1, SLC3A2, JUND, TRAJ45, ZNF276, NPB, DUSP5, OGFOD3, FAAP100, PIM3, TRAJ46,
PDE4A, MYL6, TFEB, ELOB, TRAJ47, H3C6, MIR4420, MIR7109, OPRL1, MGAT4B, MIR6821, DDIT4-AS1, HEXD, AIP, SNORD35B, RPS8, CD300A, ARHGAP45, SNORA10, CCNL2, NAPSA, SNORD96A, MIR4479, CKS1B, MIR3620,
SHC1, ADPRH, H2AC8, BBC3, MIR4258, H2BC8, RNU6-450P, SQSTM1, RPL28, DDIT4, SNRPD2, QPCTL, PYGM, MIR6751, CYREN, MIR21, FGR, MFSD6L, SNORD95, EIF3G, DVL1, ASTL, VAMP1, MIR548O, NFKB2,
MIR6515, SH2D3C, GATD1, ABCA7, TMSB4X, CDC37, ATP6V0C, CTSZ, MXRA8, RAPGEF1, RNF225, RNA5SP473, PLEKHJ1, BHLHE40-AS1, TRAJ48, RPS19, PHPT1, VPS9D1-AS1, ZNF497, BCL2, TMEM238, GAMT, PRDX2, C1orf35, WDR38,
RAC2, SF3A2, OVCA2, IL21R, GADD45GIP1, COTL1, CLIP2, CALR, HLA-DMA, BRD2, TRIM7, BHLHE40, ING1, SELENOO, SACK1E, TRAJ49, TSPOAP1-AS1, AMDHD2, MIR6789, MIR106B, MIR93, WDR74, RNU2-2, MIR25, CARS2,
TRPV2, LINC01841, H4C7, RFC2, ERCC1, UBTF, PROCA1, FTL, LINC02363, RN7SL600P, MIR3190, ANKRD11, DBP, DBN1, RNU6-1238P, RN7SL473P, SPG7, MYL6B, TM9SF1, H4C5, TRAJ50, SPATA2L, GPR146, GNGT2, LIN37,
PIGX, FLAD1, NRROS, ATG16L2, PYGO2, TYK2, PPP1R14B, ABI3, RHOF, PLA1A, CD22, PHOSPHO1, LINC01775, ZNFX1, MIR150, POLD1, H3C7, ZFAS1, SNORD12C, MIR194-2HG, SF1, THEMIS2, DUSP22, MIR1227, TNFRSF8,
MYBPC2, PHB2, LINC00528, LINC01089, ICAM4, MRPL55, HNRNPAB, EMG1, SNORD12B, ZNF512B, PPP1R27, CD80, SETD1B, NDUFB10, SNORD12, LINC02090, H2BC9, BUD31, MIR6726, AP4M1, PDAP1, COPS6, ADAMTSL4-AS1, HERPUD1, FERMT3,
IMPDH2, LINC02560, MCM7, HEXIM1, H2BC7, FNBP1, NDUFAF8, H2AC7, TEPSIN, LINC01063, CCDC57, SYVN1, MEF2D, RN7SL657P, TUFM, ARPC1B, SH2B1, RNF213, FFAR3, RNU1-88P, TRAJ52, ZNF865, FARSA, CDKN2D, PLIN3,
CUEDC2, RNU6-304P, ZNF584, TRABD2A, TUBB4A, H3C4, PBXIP1, MIR4721, SLC29A1, FOSB, RPS19BP1, BID, MFSD11, RACK1, TRAPPC5, MIR3925, KLK1, LMNB2, RNU6-777P, LINC01619, MIR636, SLC27A5, MIR6075, BTG2, UCKL1,
BTG2-DT, H3C2, MIR642A, LSM4, H2AC4, MCRIP1, LASP1, MIR4487, BEST2, DAND5, CYTH1, LINC02132, KRI1, KLF6, RRP1, SRSF2, C11orf68, LINC01962, REPIN1, ITGB7, MRPL20, GRIN3B, WBP2, DRAP1, UCKL1-AS1,
DOT1L, PDXP, METTL23, AP3D1, LINC02255, JMJD6, SAP25, ICAM5, IRF5, AJM1, IL21R-AS1, CATSPERH, SAMD10, FLNA, VPS51, TMSB10, SURF4, CIITA, ZFP36L1, FARSA-AS1, STKLD1, FCHO1, RPL27, PKN1, BTG1,
MAP3K8, SH3BP1, INAFM1, RHBDF2, RPL3L, MRPS7, FITM1, SHFL, GGA3, MIF4GD, SLC17A9, H4C2, GRK2, LENEP, CD40, RRM2, NFKBIA, ANKRD33B, RNASEH2A, WDR6, UNC45A, RN7SL403P, TUBGCP6, PRPF6, MCEMP1,
SNORA1B, A1BG, PRRT2, TICAM1, MAZ, CCDC97, PLCB3, FBXW9, KLC4, SLC39A13, TRAJ53, FCMR, DUS1L, PAX5, RN7SL798P, POLR2L, SNORA57, MIR6752, HEXIM2, CSKMT, FAM167A, CNPY3, PLCG2, JMJD8, C11orf98,
DHPS, GID8, STUB1, DIDO1, SLC25A19, NFKBID, HCST, SMAD7, TSPAN4, PMAIP1, IQCN, MIR1229, GTPBP1, KCNC3, MIR6088, TMUB2, TRAJ54, PTCRA, B2M, LRRC25, IFI35, LAT2, TIGAR, RRP36, RHBDL1,
ZNF3, ASB16-AS1, SNORD41, PATL2, PPP1R9B, MRPL34, CDKN1B, LONP1, FCER2, MYMX, BSG, MCL1, TUT1, IRF2BP2, UQCC3, PCYT2, PLPPR3, KLF16, WDR18, MTA2, CATSPERD, EMD, PRPH2, CYBA, GPR132,
FCGRT, ZNF335, BCL3, HES7, PIK3R2, SPN, MVD, PDLIM7, HDDC3, RN7SL385P, SNAI3-AS1, SSBP4, PPP1R15A, CEMP1, ARF1, H2BC3, BMF-AS1, QPRT, MEF2B, GANAB, SURF6, PIH1D1, MIR146B, TRIM69, WDR83OS,
ZBTB7B, TCF7, LYN, RAB44, RNU4-82P, CARM1, SCIMP, CREB3L4, SELPLG, MIR3178, ID3, LBHD1, ALDH16A1, FIZ1, KLHDC3, MEA1, MIR8085, HCN2, PAGR1, SLC39A1, NAB2, RPL18A, CUL7, DUSP4, TYROBP,
INTS5, LKAAEAR1, H3C3, CETP, GIPR, CNIH2, LINC01348, WDR24, SOCS3, IER2, STX10, RHOT2, H4C4, SRRM2-AS1, PRSS33, SNORA68, ROM1, LINC01836, RNU6-487P, MZB1, ZNF394, NEMP1, PFN1, BAX, SPACA4,
MIR6737, EML3, STX5, RNU6-9, ENO3, CIC, ILF3, CD44, SRRM2, RITA1, DDX54, GET3, ILF3-DT, EEF1G, ST3GAL2, MIR647, SFT2D1, DVL2, TNFAIP3, PHF23, AP1M2, PPP4C, TUBB1, TNPO2, NDUFS7,
RN7SL470P, TRIM47, MED16, H4C1, A1BG-AS1, ARHGAP17, CYC1, MIR4257, LGALS1, TRAJ56, MIR5695, ISG20, RNU7-45P, HSD17B1, TEKTIP1, TRIR, LINC02166, MIR6848, SERTAD3, EIF1, TMEM129, CHD4, TACC3, JOSD1, SYCE2,
AATBC, CA11, MIR4489, PLEKHA4, SLBP, RPS15, GRHPR, RN7SKP150, MIR1914, SNORD83B, CTRL, RN7SL121P, MTERF4, SNORD83A, MRPL2, WDR83, MAN2B1, CBX3, DOK3, PROB1, PCIF1, TRAJ57, GABARAP, PTPN1, HDAC10,
ZFPL1, SRSF3, GALK1, CDCA5, MAF1, GCSAM, EEF2K, NR1H2, MIEF1, H3C1, RETN, MIR7850, NFKBIZ, HLA-DQB1, YDJC, TSSK4, CSTB, ITGAL, ASPDH, SNORA63, SNORA81, MIR1248, MPND, SNORA4, TPM4,
RPS14, TPCN1, DRC10, ZNF789, B3GAT3, JAK3, RAB1B, SBNO2, PSMB10, PGAP6, HNRNPA2B1, SNORD2, CRTC2, CCDC116, USHBP1, MIR6732, NOP14-AS1, CIMAP1B, YIPF2, SLC75A1, TIMM29, SASH3, DDA1, TYMP, STK11,
CXXC5-AS1, SLC23A1, GRN, MRPL12, STAP2, JOSD2, TALDO1, MIR4738, UBXN1, RNU6-451P, MYH9, ZNF524, UNK, MRPS34, EME2, ANKLE1, CNPY4, YIF1A, REXO1, UNC13D, CD48, MIR1282, PARP16, RN7SL236P, RNU5E-6P,
TAF6, MGAT1, RFNG, APOLD1, PIM1, AURKB, LTA, NME3, ZKSCAN5, SNORD43, PTP4A2, MIR5047, ALKBH4, COASY, ALDOA, MSC, TRAJ58, MIR3189, PPM1M, ABHD8, MIR3064, IER5, LRWD1, MRPS18A, RNU5B-1,
SLC9A3-AS1, OXLD1, SPAG7, EIF4A2, RNASEH1, PCBP2-OT1, RNASEH1-DT, HYPK, RPS7, CCDC137, MIR324, ZC3H12A, CTSB, MOGS, SNAPIN, RN7SL28P, ADAMTSL4, LITATS1, H3-3B, TMEM190, MZF1, GPS1, MIR6750, CEP95, RNU5A-1,
MIR1207, MIR4659A, WDR97, FBXO24, MIR23A, WBP1, IFITM1, MIR4298, MIR27A, ASPSCR1, CEP131, MIR24-2, RELT, CLASRP, RN7SL513P, MVP, ESRRA, RPL3, TNF, NOP2, SHARPIN, LDLR, EPN1, SDF2L1, SCO2,
SNORA67, MRPL28, RASGRP2, LINC01855, SELENOS, CD68, MIR6786, ARL16, HGS, SNORD10, CXXC5, LINC01585, PPP1R13L, BST2, PGS1, BISPR, MVB12A, RNU7-18P, TRAJ59, POLR1G, HMCES, JTB, PPP1R35, RN7SL323P, LTC4S,
MX1, IFITM3, TTLL3, TCF3, RNU6-710P, AZU1, MIR1238, MIR6864, MALT1, GPR4, OPA3, BYSL, MED20, CCDC194, EDEM1, SMG9, POLG2, PRCC, TWF2, MIR5090, MIR6865, DLG4, IFITM2, RNU6-23P, MIR6747,
MAN2A2, DDX5, RNU6-993P, TRMT112, PRDX5, RNU7-140P, RINL, SLC16A5, SERTAD1, LINC01353, RN7SL693P, SNORA48, MPV17L2, PDE6G, TMEM151A, ISCU, MIR4674, MIR6822, DNPH1, NALT1, INO80B-WBP1, ADO, MIR6842, AEN, H1-1,
CTXN1, INO80B, ANKRD13D, H3C8, NOTCH1, SERINC4, LRCH4, E4F1, NOL12, HMBS, ERF, YJU2, TMEM161A, WDR90, IFITM5, RNU7-61P, MARCKSL1, LCAT, MIR6886, TRAJ61, F12, SEPHS2, MLX, DNASE1L2, SNAPC2,
INPP5D, H2AX, NELFCD, CD70, SART3, AMN, PPP2R5D, MRPL39, ARMC7, MIR7847, SNORD37, ICAM3, SIPA1, SPI1, DUSP10, USE1, ATP5MF, ATP5MF-PTCD1, PTCD1, MPDU1, TRMT2A, MED29, EBI3, SNORD17, MIR103A2,
RHOG, CTF1, RANBP1, TFRC, BCL7C, RNU6-1149P, ABHD17A, PAF1, DPM2, SNX22, PEX6, PTMA, SLC25A11, ARID5A, H2BC10, MIR762, ALOXE3, SNORD68, DGAT1, RUNDC1, LIME1, CHSY1, TPGS1, MIR6816, PTGES3L-AARSD1,
IL17C, LINC00847, CDK10, PPIB, LINC01160, MRPL24, PTGES3L, CCND3, RN7SL842P, GDF15, RNF167, TAF8, MBLAC1, FBXL16, EIF4A1, PIP5KL1, MRPL53, RPL13, RN7SL116P, SLC5A5, TMEM132A, PEX39, NUBP2, RN7SL337P, AHDC1,
RAVER1, HEIH, PCBP2, HLA-DMB, CCDC69, RNU6-611P, MIR6826, NDUFS8, SLC25A10, RNPEPL1, CLEC17A, SEMA4A, H4C12, CATSPERZ, SLC1A5, ACADVL, MIR4690, MIR7113, BIRC5, MGME1, ANKMY1, GNMT, SNX5, CSRNP1, SPATA24,
MIR3198-1, MIR4691, RBM4, CSAD, C5AR1, BCL2A1, PRR19, GPR18, TRABD, TMEM131L, EEF2, MAN1B1-DT, MAN1B1, TGFBR3L, ST6GALNAC4, HSPB6, PIM2, FASN, ZNF740, KIF22, LINC01970, LINC00690, STRN4, PGP, RNF126,
PROSER3, KLC2, GPR137B, BMF, CFAP410, RNU6-1337P, NXPE4, H2BC15, TCF25, NAGLU, SLC2A5, NME4, FBXL19, PDPK1, PLCD3, STIM1, FBXL19-AS1, SCAF1, NLRC5, INPP4A, IFFO1, NBEAL2, FKRP, LSP1, H2AC15,
UBE2I, PGPEP1, RN7SL444P, ZCWPW1, TCIRG1, RSPH9, ARRDC1, SCNN1D, TMEM88, ATP5PD, CCR6, PHYKPL, FDX2, ARL8A, GPR137, GGA1, MIR4687, ZNF692, MEPCE, H4C11, CPNE7, CRIP3, SRRT, PIK3CD-AS1, CFLAR-AS1,
PAFAH1B3, RNU6-1223P, ZNF687, APC2, CYB5D1, LPAR5, ZSWIM8, LRRN4CL, CHD7, TBX6, ELP5, VPS11, RN7SL811P, RBM14-RBM4, CCDC12, KLHDC7B, BORCS8-MEF2B, PMPCA, RBM14, ENTR1, RFXANK, DDX41, ALPK1, PIK3CD-AS2, BABAM1,
SAMD14, JADE2

Transcription factor: POU2F2 (POU class 2 homeobox 2)
